Organism: Homo sapiens
Source: Harmonizome dataset ENCODE Transcription Factor Targets (part 2 of 4)
Set type: transcription factor
Association: target gene-transcription factor associations by binding of transcription factor near transcription start site of gene
Measurement: transcription factor DNA-binding by ChIP-seq

Genes, continued:
KCNE2, BCCIP, SERTAD2, CCNA2, DSCR10, SUPT5H, CNOT10, PRR14, ACOXL, POU5F1B, MLKL, PIGT, POGK, OS9, RAE1, PARD6A, CLDN24, DPF3, FAAH2, H4C1, ATG7, SPRY4, PFKFB2, ECE2, GNA12,
PIGP, ENTPD3-AS1, LOC148413, AGO3, ACSF3, MTCP1, ETFDH, MBTPS1, RPL39L, FRYL, MTCH1, HACL1, CT62, NUSAP1, LRRIQ3, SRPRA, NACA, SPAG8, SNORD54, CTSW, HERC2P3, PMS2P3, PTPN7, FAM111A, AP5S1,
DAP3, BRD10, CYP7B1, NDUFS4, FITM2, FBN1, SLC35G1, LRRC8D, IL17REL, POLM, SLC25A37, PET100, MARCHF9, ITPRIPL1, CHMP3, SRP14, KCNJ2, MTMR9, R3HCC1L, SLC35D3, CYP11B2, EMG1, NUF2, ATP5PF, MGST3,
MEIG1, CLEC12A, SAV1, GRWD1, NXN, NEIL3, HDHD5-AS1, C15orf40, MPG, EVI2B, ARF4, CRY2, FXYD5, FOXD4, LOC100134368, CLDN23, ARHGAP22, GPKOW, CGB5, SAE1, FKSG29, RTEL1-TNFRSF6B, PSME1, SNORA37, LATS1,
GPATCH1, ACER3, C22orf39, CHMP7, MAML2, MIR632, PRKCD, MAGEA8, PARP11, IFI44L, NTMT2, MYG1, SLAIN2, DHRS4L2, GALNT16, ONECUT1, SCNN1G, GRK2, POMP, CSPP1, CPEB2, MIR17HG, GRHPR, ENSA, MIR4710,
CHP2, RPL5, IVD, KCTD16, SNAR-A5, DPY19L2P2, PDAP1, RNASE10, ATP1B3, C3orf38, PCDHGA11, CLPTM1L, NACC2, COX8A, FAHD2A, RLIG1, CDC42BPB, HPRT1, SLC25A29, DEPDC7, WASHC5, CHERP, H4C6, S1PR1, AMDHD2,
PANX1, AMPD2, COG1, CROT, MED8, IL6R, PKN1, AKT2, CAMKMT, ERCC3, NEIL1, DEF6, SH3RF3, COX11, H2AB2, OR13C2, ABL2, LRGUK, IFNG, ATL2, PCYOX1, SMIM11, GNPAT, METTL23, EFNA1,
LENG8, COPA, FCMR, ALDH3A1, NCOA5, DND1, KRAS, CCND1, REPS1, F2RL3, FAM20B, CASTOR3P, ERBIN, F8A3, MYOZ1, GSDME, SNHG7, JOSD2, CHMP1B, LTBP1, MIR4733, FOXO3, B9D2, RCCD1, S100A10,
FAM53A, BCAS3, HAUS1, ASIC5, LINC00265, PARP2, SLC66A1, SOX9, CASP12, CYB5B, HNRNPH3, GPR63, MTHFS, FFAR1, MIR1281, MIR4270, SUGP2, PARVB, CCDC87, SLC35C1, OPRL1, GPBP1, LLPH, MIGA2, DENND6A,
RBM4B, ITGB1BP1, BRD4, CARHSP1, PI4K2B, SPEF1, ST14, NEURL4, STX7, RPL21P28, LOC728323, SSBP2, NRP1, IFT52, SPNS1, HAUS3, LIG1, RBM4, CCNQ, PHF20, POC5, SUMO2, RUNX3, LOC100506990, SMURF2,
ATG13, POLR3A, MKNK1, FLNA, RPL28, NAPG, ANKRD31, MRPL28, COL8A2, CYBC1, PARVG, HSPBP1, TADA2A, EID2, MTA2, SETX, MAN1A1, MIR4531, SLC35F5, PAXBP1-AS1, IZUMO4, SIX5, LIN37, DICER1-AS1, LAMC1,
SLC9A7P1, POU2F3, KIF21A, ORMDL3, C11orf58, NDUFA11, SPIRE1, PDE11A, RSPO3, EEF2KMT, EXD3, NEK2, RPS26, NDUFB3, EGFEM1P, COX14, RPS6, CCNG2, PRSS56, ARHGEF17, SLC39A6, SOX12, FDPS, NIT2, PRPF38B,
CSNK1G1, MGMT, GORAB, ADGRE5, HK2, MIR320C1, MIR193B, ARL5B, DNMT1, ROPN1, SLFN13, RTL10, ESRRA, ATP6V0C, SNRPA1, SYTL3, NSL1, KLF3, ARL16, CMTM3, NME1-NME2, FOXRED2, H3C3, RNF38, FBXW2,
SEC14L1, ALKBH6, PDK1, NUDT9P1, MIR1244-1, IL10RB, SGF29, CFP, ABCD2, AQR, SPDYE8, H2AC12, HES7, TAF1A, SNORA80B, PSAT1, H1-2, STOML2, PLPBP, GAS2L3, NCRUPAR, NFYC, AURKB, H2AC18, SCD,
CASP8, ARHGEF3, BAD, EPHB1, RMND5B, DENND6B, SYDE2, ARB2A, MINDY4, PDF, ST3GAL4, LOC115110, KDELR3, CEP83, BCAP31, EMB, RBM20, LOC100289361, SLC43A3, PPP1CA, PDIA6, DRAM2, CTSE, MRPL3, QTRT1,
SNHG15, C14orf93, JUN, LOC642361, S100A1, NDUFB6, PPFIA1, DLEC1, COA5, GNPDA2, PIAS4, SNX30, KCTD2, ADGRG5, RASAL2, NSUN6, H3C10, LOC643770, ATP6V0D1, PPP1R14B, ATP6V1A, MEF2D, MCFD2, DNPEP, HTRA2,
ANP32B, GUSBP5, MDP1, SNRPD1, SH3TC1, DYNLT3, RPAP3, MIR3687-1, NECTIN1, NOP10, H2AC15, FBXO45, PCOLCE, INO80E, CYTH1, MIR3198-1, DYNC1I2, MIR27A, ASCC3, ARHGAP23, CIMAP2, CD8A, ARHGEF1, ARHGDIB, MIR3909,
LZTS2, FKBP10, DIPK2A, MAP1LC3B, EXO1, ST3GAL5, FKBP11, NAXE, ITPKC, CDKN2D, DNAJC11, MED20, ANKHD1-EIF4EBP3, ACTN3, FAM138B, NOL6, DHX34, CUL7, BICDL1, CNOT9, HS3ST1, EHD3, KLC2, SPATA33, COPB1,
BRMS1, POLR1G, GRPEL2, DNLZ, SVIP, ANKRD33B, DRG1, PSD3, RNF170, VIRMA, NHSL1-AS1, CHCHD4, SH3GLB1, COX7B, MRPL4, DENND2D, PRDM10-DT, EIF4E2, LOC100133315, SMU1, DACT1, EXOC3-AS1, PIGS, MSGN1, SLCO4C1,
ADAR, MEA1, NADK2, NCOA3, CD244, LHFPL2, SDHA, MARCHF3, LMTK3, MTRNR2L2, CHSY1, ASAH1, DHX37, HSD17B11, DDX39A, DNAJA1, IGFBP3, POU4F1, LOC554206, PPP1R35, CDKN1A, SEC13, PLAG1, SNORA57, STK17B,
GMPPA, GABPA, SLC9A6, S1PR4, MTHFD2, MYC, P2RY10, PRND, FBXO41, MTMR3, NDE1, H3C13, DEGS1, MOB4, CDK19, CGB8, C16orf89, GIMAP8, MIS18A, NKX2-4, BRSK2, C1orf159, MAPKAPK2, JMJD7, HAUS6,
MGA, HOXB7, DENND11, MYBPC2, KRT14, DYNC1H1, MIR7-2, DPYD, PHB1, PTDSS2, TAB3, MAP10, AVEN, OR52W1, MAN2B2, GLIS2, PLPP6, ANAPC2, MIR23C, LFNG, GTF3C6, MYO1C, NIPSNAP3B, GFER, CEP290,
ARSL, PHLDB3, CRYBB2P1, PHAX, RNMT, COL26A1, MYO9B, FYN, NUCLEOLIN, NTHL1, GON4L, ATF4, PDGFA, SOD2, LRP5, HIF1A, LATS2, NPRL2, MIR18A, LINC02870, GADD45A, SAXO6, PRR11, MRPL19, GANAB,
PRRX1, PPM1J, EMC1, OR4F21, ERCC5, ARHGAP5-AS1, SMARCAD1, MIR4523, PREX1, NPM1, KIFBP, GSTO1, ESPNP, ARPC1A, CBX7, KIF18A, AFDN-DT, PCMTD1, PPDPF, PTGIR, ASB7, APRT, NFKB1, CXCR4, SSBP1,
IER5L, SPIN2B, SYCE2, GET4, MIR4521, MOB3C, GRK5, LSS, FLYWCH2, RAB21, LOC284837, STARD7, RPL13AP5, DHX9, RRAGA, LOC100507557, NDUFC2-KCTD14, PRAMEF15, POMT2, APOBEC3H, PRIMPOL, CMTM6, C11orf65, POLG, MCAM,
KANSL1L, DDX60L, MAP4K2, POLR2D, HLA-H, TALDO1, EMILIN1, KCMF1, MC3R, COMMD5, NEXN, KDM2B, ARHGEF40, FAM138F, GPR143, ISG15, AGPAT3, TMEM266, CFAP418, DBF4, LOC100507501, RIMBP3B, MICALL1, DDIAS, POLR2G,
TADA2B, EIF4H, SLF2, NDUFB7, NOMO2, LYRM9, SPRY2, MIR1538, GSTZ1, CRIP3, H2BC15, CARM1, ERICH6, RNPC3, MIR567, NFIC, HOPX, MRFAP1L1, KIFC2, CACNG4, ARG2, SGSM3, MIR3651, PARP4, FRMD4B,
MIR3178, RSRP1, VMA22, CD22, SRSF2, GID4, RC3H2, ACSS1, KHDC1, MIR153-1, KHDRBS2, CWF19L2, PALM2AKAP2, SOCS7, RABL2B, HMGN1, MRPL44, PLCG1, RBM25, FUOM, EIF3G, KLF10, H4C3, PYCR2, SASS6,
MRI1, MTRES1, SRBD1, PSMB10, SNX4, PRCC, SIPA1, IKBKG, SHLD2, PLXDC2, FAHD2B, MDM4, TENT5A, DUS2, DTWD2, NPHP4, MPHOSPH6, FAM53C, MAPDA, ARHGAP25, AMD1, IL17A, KDELR1, COA3, SCGB2A1,
ABCC1, RNF135, MPI, RAP2B, H3P6, RGS14, PRKCSH, CLEC3B, LOC100132111, MIR7-3HG, HCAR3, MAP2K5, ARMC9, HLCS, FRA10AC1, IL15, ANTXR2, NOL10, PTPN6, PNPLA4, STAC2, HSPE1-MOB4, PTPN2, IL5RA, ELL3,
N4BP1, NUDCD1, ABHD11, ARHGAP45, MAD1L1, ANKRD28, ARID1A, MPHOSPH10, MIR23AHG, RBM38, OTUD3, AEBP2, ASPSCR1, PTGES3, KDM4C, LMNTD2, PDP1, DMXL1, SARM1, SLC35B2, BRD3OS, PLAUR, MIR3928, ALDH5A1, RPS7,
LGR6, CIB4, ANKRD18A, GPN1, CFAP52, PRDM9, LAMTOR5, KLHL28, CCN3, STRA6, AARS1, ALKBH1, CLIP2, CORO7, C10orf95, RRM1, SIK1, DHRS4L1, ANXA2, NRM, GADD45G, SCYL3, ARHGAP44, MED26, JAK3,
OR12D2, RUNX1, NUDT21, SNX15, MYH15, PIGY, MYSM1, PFDN1, AAAS, ADK, MIA2, C2orf15, LRRC56, CACNA1S, FAM226B, CASKIN2, SMG1, MIR345, ANGPTL5, BMPR2, CTAGE15, MIR4724, NMRK1, RBM26, FANCG,
KIF3A, RBM28, ARHGAP32, CLPTM1, MLF2, KLHL8, ADCY4, JPT2, RPL27, PSG2, SPATA7, MPZ, BCAS4, EDARADD, PODXL, FIGNL1, LRRC26, KDM6B, LRRC37A3, CSDE1, ARL8A, CD14, GLRX2, CMKLR1, STAG3L1,
MIR3167, CKLF-CMTM1, SAMD3, LRRN3, ASB3, C12orf75, DEMA1, NUBPL, SARS1, CNNM2, NIPAL4, RPL10, SEMA6C, RTN3, RNF25, KCTD19, APLF, HSPA8, QPCTL, SLC37A2, STRIP2, BIK, MIR2116, GSAP, OXTR,
PSME2, ODF2, SLC38A2, PRR14L, PRORP, PTGER2, ADGRF4, CCDC63, COMMD10, PUSL1, GOLGA4, CDK17, BATF, BABAM2, BBS2, RPS6KA4, FER, STRIP1, CHN2, NAALAD2, HEXB, SELL, MATCAP2, AGPAT4, PHF10,
ELMOD2, CCT3, MCM2, ABI1, MIR1184-3, ANOS1, MEGF8, MIR17, GTF2F1, B4GALT6, CTAGE4, CLPB, MIR3922, CHAF1A, MIR4734, STAG3L3, FOXJ1, FFAR2, CEP70, GRK4, NSMAF, KRT17, ARL13B, BKGD, LINC00486,
GPR65, PGBD1, CAPN2, GATC, DRC9, DPF1, GTPBP2, PRELID1, MIR3130-2, PCBD1, POLE, LOC100287042, DNAJC8, SNORA62, GMNN, IRF5, PROC, SREBF2, HACL2, P2RY12, IFI16, FADD, ENOX2, CNR1, ADHFE1,
CTTNBP2NL, RSL1D1, COA6, LPAR1, NDUFV1, RILPL1, SNCB, AATF, PRORSD1P, CAMKK2, PHF14, SNHG20, HMGN5, CLPX, PPP2R5E, NSG2, RIPK2, MRTFA, CNOT1, DCAF16, CALM3, FANCD2, SNORD36B, SMARCC1, RAD21,
DCAF13, KCNA6, COLGALT2, CENPF, BORA, ARID1B, LOC100379224, PDCL, LOC100240735, COL11A1, RABGAP1L, BAG4, GPATCH2L, HERC6, OR5T1, GNG11, MGAT4B, PIK3AP1, RGCC, CALCOCO1, OFD1, SMARCC2, FTO, LEO1, KLHDC8B,
H3-3A, SLMAP, RNF34, PSG10P, RFXANK, NBEAL2, PRKCI, ARHGAP19, H2BC14, CALU, DCAF8, STMN1, PRP4K, SNAP23, ERLIN2, PCED1B, INSC, EPDR1, SLC25A13, LRPPRC, ARF1, LEMD3, NECAP1, RIMS3, NOCT,
C11ORF48, ATP1A1-AS1, P3H1, IL18BP, LOC100128239, RPUSD2, ATP6V1H, SAP30, CXCR3, CDCA7, FAM110A, BCS1L, ARHGAP9, SNAPC1, SNTB1, CEP170, LCK, CARD19, MON1A, MIR148A, SPTBN4, PIK3CD-AS1, CEP63, DNTTIP2, PGM1,
NSMCE1, SNORD102, SH3BGR, ITGA11, LYRM1, APOLD1, RBBP5, SMIM5, FNDC5, GUSBP15, LINC00589, ANAPC7, PALD1, C14orf119, SLC33A2, PARK7, PARD3, GK, MAGEB4, CNPY4, MTOR, MIR195, PRRC1, HUS1, SLCO5A1,
OLA1, MIR128-1, NDST1, ERCC4, CTBP1, NIF3L1, TAGLN3, MORN5, CBY2, BCL2L11, LSM4, GATD3, SFMBT1, SNAR-A12, CNPPD1, CBY1, DOCK7, ANXA6, CD79A, SEPTIN1, ANXA4, SHISA8, KHK, NDC80, MZT2B,
AQP7, NR2C1, SNURF, DHRS4, NUDT17, ROGDI, METTL9, ASAH2B, CSK, PIK3R5, SPC24, ELAC1, STX4, NISCH, CLUL1, NDUFAF2, RYBP, CTCF, MED27, CCDC126, LAMTOR1, MYLK-AS1, GAPDHS, HEXA-AS1, SNORA10,
TANGO6, CHAC2, C3, SLC15A4, PPP1R26, FAM215A, FEM1B, GIN1, MIR30E, GGCX, PCK2, GPSM2, DGKG, RASA2, MIR449C, PDCD5, DGKQ, EIF4A2, PARP6, FBXO27, LOC440028, RRP7BP, DENND1A, SNAPC4, MYOG,
CCAR2, MINDY1, ARFGEF1, PLEK, GXYLT1, CHCHD10, AGPAT2, NBR2, GTSE1, SUCLA2, GTF3C3, G0S2, BANF1, RGP1, APOBR, MAT1A, LGALS2, GALNT12, FIGLA, SOWAHA, GGPS1, DPH1, METTL8, RBM18, ACVR1B,
FAM201A, HSPA4, KANSL2, NUP133, CNTROB, CERT1, SACK1E, EP300, MUC17, PTS, KCNAB3, PPHLN1, GLB1L, MIR3925, EMD, FANK1, SLC16A8, TMT1B, EEF1D, SLC25A23, SUPT3H, SLC25A36, MAT2A, CD1D, PIN1,
GORASP1, MIR4437, SPRED2, RAB38, CD55, TSLIG3B, CHST2, DDX11L2, KATNIP, CCDC51, LPCAT4, RUFY1, SOD1, FCGR2A, STX16-NPEPL1, ELK3, KLK1, MESP1, CEP104, RASAL1, MLYCD, JMJD6, LOC100133286, AK1, CHP1,
DHRS1, LYSMD3, PEX13, MIR146A, EXOC3L4, CCDC93, GLCCI1, CCDC59, SLC43A2, MIR3917, SMG7, LRP10, NOXO1, CCDC12, IDH3G, CCDC77, DNAAF2, PON3, MIR1973, ERI3, HBEGF, RBM17, NEK8, FAM151B, RHBDL3,
ALDH9A1, MYLK4, FBXO24, DNAAF6, H2BC8, CREM, ALKBH2, GPATCH11, IRAK4, ATP5MJ, GIGYF2, MIR661, SNORD47, DTNBP1, LOC440434, PTGR2, RINT1, KCTD10, AGAP3, MRPL9, CHLSN, SLCO3A1, TSLIG3A, CHD8, CRLF2,
LIG3, MAP3K11, CALR, CCT5, CD74, TACO1, PTCRA, HSPA4L, IRX5, NOL4L, PCDHGB3, LCN10, SMR3A, PARG, CTC1, LGALS8-AS1, BOLA3, GALK2, FBXO38, SLX1A, SNORD24, SNX17, FZD9, PUS10, SNORA64,
GIT2, B3GNT8, CCDC88B, PLCXD2, SRGAP1, PHB2, RPS27A, KCTD3, SENP3-EIF4A1, GOLPH3L, LRWD1, LSM14B, MIR3202-2, LRIG2, CCDC61, CAMSAP2, RPRD1A, IL18RAP, CYSTM1, BRPF1, COQ10A, MED1, SLC26A6, CRELD2, NAP1L3,
CEP97, NOL3, ATP5PB, CMTR1, PSG7, DLL4, LOC113230, FBXO11, H4C9, CDK14, SNAR-G1, RCOR3, PSMD10, DOCK9, CGN, ECHS1, RSPH1, GRIN3B, PIM2, PIPOX, MPZL1, SCML1, PIGN, CIAO2B, MYEOV,
LMO2, LPXN, PDP2, PARP8, DSC2, SIRAL2, CYLD, ACKR3, LOC400927, EFTUD2, AMFR, CDC45, ADAT1, MORF4L2, GRIPAP1, MIR19B1, NCKAP5L, HDDC3, PRDX6, SPATC1, GALNT18, LPCAT1, TENT5C, MIR3180-1, ANO10,
B3GAT3, ACP2, CD52, GHRLOS, RHOV, PPM1F, TANK, RBFA, MEX3A, AIG1, PSMB4, CXCL16, EFHC1, ARVCF, DCTN6, C1orf50, NRN1L, PPP4R1L, QKI, COMMD1, ASXL2, HSD17B1, SYTL1, LINC00467, COX10,
ANKRD20A1, RIOX1, SLC5A3, TAF11, IST1, CCR1, DDX17, BCRP3, SYNJ1, PDIA3, G3BP2, ECE1, LILRB2, ARHGAP21, H3C8, PALB2, SLC10A7, DGCR6L, TMEM267, SCAMP4, AIM2, GNG5, EGOT, PHGDH, PLA2G4D,
ANO8, FBXO30, RAB8A, MIR4426, MAN1A2, RPS4X, ADD3, RIC8A, ODAD1, CDCA2, SLC35G2, DPY19L2, EFCAB14, SFPQ, DMAP1, MAP9, RNASEH2B, RAD51AP1, KL, KIF11, MON1B, NUP85, FLI1, CLEC4G, CCDC184,
FXYD1, EML3, NCOR2, RIMBP3, CBR1, CAPS2, RECQL, MSH6, FGFR1OP2, DIABLO, HSPBAP1, NGDN, RPL7L1, LOC100507373, PDCD4, KAT6A, LY75, SLC48A1, ENPP4, CETN3, ATXN7L3B, SRD5A3, LOC728613, SDAD1, CALCOCO2,
SLC25A17, CALHM6, C7orf57, SQLE, BRIP1, LOC645434, C12orf60, HGSNAT, PRIM2, TAL2, PRKX, AAR2, QTRT2, H2BC5, CYTH4, AKR7A2, GUCY1B1, RPUSD3, DBNDD2, MAP2K7, MIR4284, GLRX5, FEZ2, C1orf122, HILPDA,
DDX41, CILP2, PURA, LOC283710, MIR564, FBXL22, CAMTA2, PIK3R2, COX5B, LHPP, ALG12, PSMD7, DHDDS, STARD9, MIR3180-5, DCTN2, MIR4677, ANKRD18B, ATF3, LARP4, NKX6-3, SDF4, C5orf24, SAYSD1, NID1,
LINC02909, INTS1, SNHG8, MYD88, DNAAF8, DBI, STK3, RNASE6, PARL, SNORD56B, CASP7, CLIC2, MIAT, LINC03040, CDKN2A, NOP9, ACAD11, POLK, MOSPD3, SFXN3, LOC100506469, LRRC32, ABCD3, ATP6V0E2, C19orf12,
NUTM2F, ARHGAP11A, POLR1B, PKD1, RNF32, NEXMIF, ELF1, PLEKHM3, SMAD4, S100A4, C22orf15, SHOC2, BRCA1, PLAGL2, DHX30, PPCDC, LRRC8C-DT, MLH1, MMRN1, ALG14, FBXL5, SREK1IP1, SLC25A28, MIR1915HG, CHPF2,
SEPTIN3, HOXC4, ITGB1, KLHL27, DHTKD1, RREB1, GDPGP1, NCOA2, CA4, GRPEL1, SLC2A3, LINC01963, ABHD17B, CCM2, PHYKPL, MISO1, SNORD55, FAM226A, RNF207, ARPP19, PIK3C3, SPTB, IARS1, KPNA6, GPI,
BTN1A1, LRBA, FGF14-IT1, RPL36, ATF7, ANKAR, CREB5, AFG2A, MDM2, CAVIN3, APBA1, ARMCX5, BMPR1A, CREB1, ATP5MF-PTCD1, DPM3, SNORD42A, PABPC1L, EEF1B2, H4C5, SPDYE6, CMAS, CDCA8, PLEKHB2, SULF2,
BCL2L10, GIMAP5, MSL1, DET1, CIT, EIF2AK2, RRM2, FADS3, ARIH2, PPFIBP2, CYRIA, MNDA, BST2, SNORD29, PABIR2, FKBP1A, LEPR, MIR769, RBM34, DIS3L, MAPK8IP3, CCNF, LAMP3, H2BC13, SLF1,
NAA60, C17orf100, CUTA, MED11, CRACR2B, NPTXR, ILKAP, MYO1F, PTBP2, CLEC2D, FDXR, SLC35A5, NIPBL, PSMD6, GALNTL5, SMAD6, SNORD51, SLC39A13, FOXB1, MIR423, LOC646626, SCRN2, KLK4, SPATA20, LOC388942,
LINC00229, OSGIN1, EIF2A, MED15, RIMOC1, COPRS, BNIP3L, REXO1, POPDC1, NADK, CGB3, INTS9, MIR3975, SNORA16A, MIR193A, RLN1, RTRAF, LRCH3, SMG5, SGK1, GLI4, ANKRD13C, NSFL1C, RPL18A, RGL2,
RBM6, ICA1L, ABLIM2, MIMS1, SLC22A4, DNAH3, NCAPH, SLC6A20, PURB, MED7, NPB, SLX4IP, NUDT15, EIF4A3, PCGF2, KCTD7, RGPD6, ABHD12, MIR330, SNORD59A, MIR4750, PNPO, DNASE1L3, MIR4325, JMJD8,
RITA1, SHB, LGALS9B, ESS2, FZD1, FBN3, ANKFY1, AP2S1, CAPN1, NR2F1, ATPAF1, PLA2G12A, FBXO33, BAZ1B, NFYA, NKAIN2, SRSF5, LIN28B, NOP56, SMIM45, MARK2P9, NHP2, DERL3, DNAL1, AASDHPPT,
RELT, MACROH2A1, KREMEN2, NCAPH2, PCARE, ATP6V1D, NUDC, RBP7, DDX12P, PDCD11, SRPK2, HAND1, SLC67A1-AS, PER2, CEP68, ITGA4, TENT2, AXIN2, FAM177A1, ISCA1, RTEL1, NME2, SPATS2, MAK16, PPP3CA-DT,
PPP1R13B, MARCHF7, BACC1, LOC440461, GALT, GGCT, STRADA, SAMD4B, SEC22A, STK11, BLOC1S5, BYSL, HTRA4, LRRC75A, MIR4769, ARTN, HPDL, ARNT, DNAJB4, CIPC, NDUFAF3, CHDH, NENF, SLC67A2, LYAR,
PANK4, NDST2, ACOX1, COX15, SNORD126, LILRP2, CLCN6, REPS2, ANXA11, RAB3GAP2, SEMA4D, HDAC5, NDUFS2, PRRT3, PACS2, SYN1, PIGX, ARGLU1, RFESD, OLMALINC, LOC440600, OXCT2, MAPK12, KIN, NMB,
RPPH1, FGFR4, TENT4A, FAM90A25P, CEP135, KCTD12, LOC152225, DNASE2, CBLN3, GABRQ, CDK2AP2, MIR4740, HERC5, LGR5, CARMIL1, JDP2, LMO1, CPNE8, LOC441242, STAG3L4, ARL6IP5, RAB43, LOC100505666, FLJ36777, POMT1,
CUEDC1, FAF2, CHD1, RCSD1, LOC284009, RHBDD2, RBP1, MYO3B, DNAJC25-GNG10, GATAD2B, ANO5, EAF2, MACROD1, CCDC74A, SLC26A10P, RNF126, CAPN14, CDK2, HMG20B, SERINC4, POLB, CCDC154, FBXL6, RNF181, ME2,
HECW1, BORCS8, KCNK15, FOXK1, CZIB, ARHGEF18, CALHM5, SEC23A, SPATA24, CEP85, FARSA, FGF18, B3GLCT, NANS, CLPSL2, HDHD2, ALAD, AVL9, CCDC121, PTOV1, SLC39A8, MSX1, C9orf163, STX5, ARIH2OS,
NDFIP2, CNOT7, MIR3610, PAQR4, DNAJC13, DDX24, SRSF10, GOLM2, COL4A4, MIR3690, PMS2P4, RNF103-CHMP3, PAX6-AS1, ANKRD2, CNTFR, NDUFS8, POLR2I, DCSTAMP, FBXO15, JPH1, FANCI, MIR4747, RFX5, CD274, PPP1R37,
METTL6, SLC27A2, NBPF3, FAM217B, INHBA, SPAG6, CYB5R5, RBFOX2, ELMOD3, NEK10, CMC1, MAPK3, H2AC4, GLT1D1, APLP2, RASA4CP, BBS4, FAM221A, ARHGAP17, SLC25A3, CCDC159, PNRC1, HMOX1, DZIP1, PCDH12,
NUP93, MFSD11, H2AC13, ERAL1, SLC16A9, RAB12, MBOAT2, CRB2, PKN2, DHX58, GMCL1, MIR1292, CFDP1, RASSF1, CALHM2, NUP42, MET, AKAP9, DAPP1, PFN3, EPS15, MEIS2, DYNC2H1, CCP110, AKIRIN2,
FILIP1, ACOT9, ATM, LOC100505622, LRRC27, CACNA2D1, GRIN2A, MIA3, LOC645166, MIR212, CIB1, RBMX, AURKA, PSMC4, PRR19, ORAI1, GEMIN5, ABCA5, LOC100507462, PPP6R2, DLAT, FAM86HP, GTF2H2B, STK39, RPL19,
IL17F, PCDH9, S100B, CSNK2A2, SLAMF7, SMPD3, GOLGA8B, ARID5B, DNAL4, CIBAR1, FERMT1, GPX4, LRRC34, MIR4738, RHOBTB3, SAR1A, LMAN2L, LOC100289656, PAWR, ATOSB, ANKRD20A4P, COQ4, GARIN3, CTDP1, MFN2,
EFL1, SRSF11, PYCR1, LIN54, ECD, NYAP1, SNHG5, SLC45A1, RASSF9, SRRD, EMC2, BCL7A, MTX1, GPX7, RHBDL1, BTBD18, PPP3R1, RAD51B, PRLR, LOC100272216, C1orf216, SP4, EZH1, GSTK1, GRAP,
NDUFB9, MIR4269, RBAK, RAB5C, MYBBP1A, POLR2J2, RNFT2, CARS2, SNAR-H, PSCA, PFN4, NIPA1, FAM117A, DHODH, EMILIN2, NCEH1, ATP5MC3, NCOA6, CTBS, MIR3158-2, KDM2A, ALYREF, LOC441454, MIR1286, AKT1S1,
ISCA2, OVCA2, NVL, CLDN6, LINC00652, MIR23A, FBXL3, SNAR-C1, SMYD2, CLEC4GP1, HIGD2A, SCARF1, CEP95, MRPL17, LOC100288974, GPAA1, RNF6, LAGE3, SEC23IP, SUCLG2, RUBCN, PSD4, FREY1, HEATR3, KIF5B,
CPS1, RB1, ST20-AS1, SLC45A3, POLQ, ACAP3, HDAC4, SLC10A6, CUL3, BTBD2, CTU1, DRAP1, RAB28, SLC4A2, ABCB8, HBQ1, SNORD89, LY75-CD302, DUSP14, AHCYL2, FAM24B-CUZD1, HAGHL, HNRNPA1, PSKH1, PEX26,
MCTS2, CACNB3, PFN1, ANKRD44, AVPR2, SKI, FAM110B, RAB27A, SRP9, ARC, BCL3, PTCD2, SAP130, PLOD1, AHDC1, ELF5, GTF2A1, SLC39A9, PIERCE1, H2BC18, MXI1, TAF9B, NDUFS6, SNORD74, SPTBN5,
ANKRD18DP, RPL39, SNN, EGR3, QSER1, SORD, CEP295, GPR150, IFNAR2, PITPNC1, MPV17L2, CCNI, FAM3A, ASH2L, HEATR5A, MR1, MSANTD2, ST6GAL1, HBS1L, CERS4, LRRC8A, CBX3, KIF26B, NHLRC2, DENND5A,
PSMD9, AGK, SNAR-A7, COPS9, STK16, SNORD104, NUDT4B, DACT3, SNX29, NDUFA3, LOC284648, MCM7, CLTA, SCRIB, HAUS2, SLC1A1, MIR3648-1, ASH1L, GNPTG, ANKRD24, ATR, C3orf70, METTL22, DNAJB1, SRR,
ZNG1C, AHI1, GNB1L, PPP1R3G, MED9, HNRNPA0, PGBD2, HSPD1, GNG10, PRDX3, NFATC2IP, CD226, CCNK, LAMTOR4, HECA, EPB41L4B, FKTN, PDCD6IP, CSTA, GOLGA1, POMGNT1, SLC38A9, DAPK1, SUCLG1, PNISR,
EZR, RIOX2, BAP1, RPS12, PLEKHG1, PEAK3, CCDC92, QDPR, FAM218A, RWDD2B, APOBEC3D, FYCO1, DTX3L, SLC25A16, PLLP, CDKN1B, SNORD18A, ARL1, DNAJC1, SKIL, HYAL2, PSME3, BNIP1, APEH, CSRP2,
KDM6A, MAFF, ORC1, FCRLB, RAB13, RBM45, NFKBIL1, CENPV, SNAR-A10, KLF1, NDUFA5, CD70, DEAF1, ACSL1, SMG9, TAF5L, OTUB2, NCK2, CCDC57, DIAPH1, DCXR, ARL3, JHY, FNDC3A, POP1,
FAAP24, CEBPB, HCAR2, CCT4, SSB, SMAD1, MTRR, LOC100093631, SSBP4, IL21R, POP4, LOC100132891, NUP62, SNX25, POPDC1-AS1, LETMD1, LOC646938, MGP, SPART-AS1, NAIP, ELF3, PSMB6, SMPDL3A, LOC220729, NUDT6,
LOC389247, CIAO2A, RABL2A, PTPN14, ERBB2, RPF2, PRR12, SCO1, KDM3A, MED30, KLHL32, SPINT2, MED23, PPP4C, PASK, IGSF8, ALS2, CDC26, BLOC1S1, IREB2, MTMR11, KLHDC3, EEF1AKMT3, IQCB1, C1orf35,
REEP6, CUL1, SAMTOR, LINC01621, LOC100272217, DNAJC27, KAT5, SLC23A3, CPSF3, HERC1, SUPT6H, DOP1A, GTF2IRD1, C1GALT1, RB1CC1, EI24, COBLL1, RAB15, HMGXB4, ARID2, SLC12A6, MIR4440, SDC2, PRL, GLS,
COLEC11, NLN, STEEP1, EIF2AK4, DDX23, MSTO2P, FAM117B, MIR3155A, DPY19L1, CASP3, CLDND2, MIR941-1, KCTD21, SPATA6, ATP6V1F, CENPP, PEMT, LTC4S, NF1, FAM111B, PFKM, RPUSD4, KIF2A, CIMAP1B, LOC100289561,
METTL2A, FCRL2, B4GALT7, HADHB, EXT1, CREBRF, DLD, MAVS, PPP1CB, ABHD5, YJU2B, AP4S1, GPD1L, SEC16A, IFT27, NEUROD2, MANBA, REPIN1, NPM2, EPHA4, DGKI, KRT86, KCNMA1, RAB3GAP1, SEC11A,
SCPEP1, DOCK8, NSMF, SLC25A19, SPNS2, SF3B1, PMM2, CCDC167, RBM48, SYNPO2, RHPN1-AS1, AP4M1, NOL9, CD37, GEMIN8P4, PRKCE, JUND, MIR4322, PIEZO1, HIGD2B, PFKFB3, MAP1LC3B2, BEND6, PSEN2, LY9,
LSM14A, CGA, FGF17, SESTD1, ABCC10, HMGB2, TAF8, MIR19A, TENT4B, NCDN, N4BP2L1, SLFN12L, ANKRD45, SNORD36A, PRKRIP1, LOC100288181, ACBD7, IL2RG, HSCB, MIR4449, IK, LIMD1, ANKRD16, GPRC5A, LMLN,
BDH1, OCIAD1, CHCHD2, ERG, PKM, H6PD, ART3, LTB4R, MAP2K4, SEPT5-GP1BB, CBL, ERV3-1, OSTC, CIMAP3, GGNBP1, DPAGT1, RIPOR1, SAMD13, ISG20L2, SLC25A53, GYS1, PRPF3, KPNA3, MMS19, SAMD12,
SLCO4A1, RASSF5, RGS10, STX11, BOLA1, IBA57, HCLS1, KANK3, CDC123, SECTM1, STOML1, CHUK, DGAT1, SUV39H2, NOXA1, PDE1B, SEH1L, SHARPIN, PFDN2, RUMY4, LRRC10B, PLPP5, PDLIM5, RNF44, ILF2,
SET, PIKFYVE, RHOQ, H3C2, METTL14, RBX1, RPUSD1, JPH2, NTAN1, SAMD9L, OR2T27, GPR155, ETNK1, LAP3, HDIP1, CNOT6L, LINC00239, LMAN2, ATF6B, NFKBIE, MUCL1, MAP3K9, FYTTD1, SLC9C1, ITPRIP,
LOC100288842, ADH5, OAZ3, PPP1R15B, AFAP1L1, KTN1, PSG5, KDM1A, PEX11B, STK25, RBM15, SUSD1, HSD17B7P2, TACC3, MIR320B1, MTFR2, CUEDC2, RGS3, HEATR6, KCNIP2, FMC1, ROCK1, SPTLC3, CCDC78, CNN2,
RHPN1, MRPL52, DUSP1, ACCS, CCDC15, POGZ, SAT1, ESR1, ABI3, PRR13, CREG1, LOC100129935, ANKH, SIRT3, ARHGAP11B, NRN1, FUNDC2, LINC00619, SCNM1, MITF, SRCAP, DANCR, NMRAL2P, NCF4, CLN6,
PBRM1, BDNF-AS, DNAJC19, CASP6, DHFR, GPAM, SMURF1, MRPS34, FAM131C, SLC49A3, GOLGA6C, STK11IP, NDUFA12, ANXA7, NBPF1, SNORD36C, TASOR, SNORA71E, CAMSAP1, PHF7, HEATR5B, ACLY, ATP5MC2, CHD3, AQP11,
FAM169A, LOC399815, MTUS1, C22orf46P, GUCY2D, EPOP, LOC729609, C8orf44, MFSD12, C1GALT1C1, SUMF1, FAM86B2, GBGT1, SURF4, FIP1L1, SNORD68, MIR1181, GEMIN4, KIR3DX1, IQSEC3, CPSF7, MIR124-3, NXT1, SNORA14B, ADA,
PER3, DLL3, GGA3, CAPN15, MANBAL, MESD, STARD10, RPS2, PDE2A, RASA1, BAZ1A, CD83, MRPS22, SF3A3, SUMF2, MGAT1, HABP4, ACAA1, AHCTF1, FAU, FBXO10, GMIP, CAGE1, KGD4, LGALS1,
LOC286367, NLE1, SLC35D2, MZT2A, SLC2A4, EFR3B, GYG1, GPATCH4, IL17RA, SASH1, MRPL27, GPR25, DDI2, ACACA, MBNL2, PGRMC2, SEC22C, SUB1, TIMCC, EBP, AVPR1A, SPIRE2, CHRNE, EVC2, ATP5IF1,
CLK2, APBA3, SEC24C, MRPL54, RBCK1, NMNAT3, LOC100129361, PLEKHH1, RPL13A, GLT8D1, ACOT7, PMPCB, PLD2, PAQR7, C16orf46, HCRT, SNAP29, PHF1, RALGAPA2, SRSF7, KHDC1L, KLHL9, RUNDC1, DCLRE1A, PNO1,
SMAD7, MTRF1, RBM39, ITGAL, SNORD105, RTN4, MAPK6, SPAG5-AS1, SWAP70, GPR160, CORO2A, EIF4E1B, LYPLAL1, CPOX, MAZ, FAM138D, RNF130, MBOAT1, H2BC4, FAM156A, PSMD8, EIF2S3, MFF, MANF, RPGRIP1L

Gene set: EBF1
early B-cell factor 1.  (NCBI Entrez Gene Database, 1879)
Link: http://www.ncbi.nlm.nih.gov/gene/1879
